Organism: Homo sapiens
Source: Orphanet rare diseases and associated genes

Associated genes (1):
- DNAJC3 (DnaJ heat shock protein family (Hsp40) member C3): disease-causing germline mutation(s) (loss of function), PMID:25466870

Disease: Juvenile-onset diabetes mellitus-central and peripheral neurodegeneration syndrome
A rare genetic disease characterized by juvenile-onset insulin-dependent diabetes mellitus associated with central and peripheral nervous system abnormalities with variable onset between infancy and adolescence. Neurological manifestations include combined cerebellar and afferent ataxia, sensorineural hearing loss, pyramidal tract signs, and demyelinating sensorimotor peripheral neuropathy. Hypothyroidism has been reported in some patients. Brain imaging may show generalized cerebral atrophy.
Identifier: ORPHA:445062
Parent terms: is a Rare syndromic genetic deafness; is a Hereditary ataxia; is a Rare genetic diabetes mellitus; is a Other rare diabetes mellitus
